# xylosylprotein 4-beta-galactosyltransferase activity

Organism: Bos taurus
Source: Gene Ontology annotations
Aspect: molecular function
Evidence codes: IEA electronic annotation

Catalysis of the reaction: UDP-galactose + O-beta-D-xylosylprotein = UDP + 4-beta-D-galactosyl-O-beta-D-xylosylprotein.

Genes annotated directly (1):
- F6QK68: enables, IEA

Identifier: GO:0046525
Synonyms: UDP-galactose:xylose galactosyltransferase activity
Parent terms: is a UDP-galactosyltransferase activity; is a catalytic activity, acting on a glycoprotein
